# Morula cell (Blastomere), Embryo

Organism: Mus musculus
Source: CellMarker 2.0
Tissue: Embryo
Condition: normal

Marker genes (37):
- Aimp1 (aminoacyl tRNA synthetase complex-interacting multifunctional protein 1): single-cell sequencing (PMID 23892778)
- Atp5pb (ATP synthase peripheral stalk-membrane subunit b): reported as Atp5f1; single-cell sequencing (PMID 23892778)
- Atp5pd (ATP synthase peripheral stalk subunit d): single-cell sequencing (PMID 23892778)
- Bcat1 (branched chain aminotransferase 1, cytosolic): single-cell sequencing (PMID 23892778)
- Bin1 (bridging integrator 1): single-cell sequencing (PMID 23892778)
- Cct5 (chaperonin containing TCP1 subunit 5): single-cell sequencing (PMID 23892778)
- Cct6a (chaperonin containing TCP1 subunit 6A): single-cell sequencing (PMID 23892778)
- Cnih4 (cornichon family AMPA receptor auxiliary protein 4): single-cell sequencing (PMID 23892778)
- Cse1l (chromosome segregation 1 like): single-cell sequencing (PMID 23892778)
- Esrrb (estrogen related receptor, beta): single-cell sequencing (PMID 23892778)
- Fkbp3 (FK506 binding protein 3): single-cell sequencing (PMID 23892778)
- Gja1 (gap junction protein, alpha 1): single-cell sequencing (PMID 23892778)
- Gldc (glycine decarboxylase): single-cell sequencing (PMID 23892778)
- Gsta3 (glutathione S-transferase, alpha 3): single-cell sequencing (PMID 23892778)
- Gtf2h5 (general transcription factor IIH, polypeptide 5): single-cell sequencing (PMID 23892778)
- Hacd3 (3-hydroxyacyl-CoA dehydratase 3): reported as Ptplad1; single-cell sequencing (PMID 23892778)
- Ipo5 (importin 5): single-cell sequencing (PMID 23892778)
- Kyat3 (kynurenine aminotransferase 3): reported as Ccbl2; single-cell sequencing (PMID 23892778)
- Lrpprc (leucine-rich PPR-motif containing): single-cell sequencing (PMID 23892778)
- Mrpl27 (mitochondrial ribosomal protein L27): single-cell sequencing (PMID 23892778)
- Mrps17 (mitochondrial ribosomal protein S17): single-cell sequencing (PMID 23892778)
- Mtrex (Mtr4 exosome RNA helicase): reported as Skiv2l2; single-cell sequencing (PMID 23892778)
- Papola (poly (A) polymerase alpha): single-cell sequencing (PMID 23892778)
- Psma1 (proteasome subunit alpha 1): single-cell sequencing (PMID 23892778)
- Psmc6 (proteasome (prosome, macropain) 26S subunit, ATPase, 6): single-cell sequencing (PMID 23892778)
- Rpl11 (ribosomal protein L11): single-cell sequencing (PMID 23892778)
- Rpl17 (ribosomal protein L17): single-cell sequencing (PMID 23892778)
- Rpl22 (ribosomal protein L22): single-cell sequencing (PMID 23892778)
- Rpl34 (ribosomal protein L34): single-cell sequencing (PMID 23892778)
- Rpl39 (ribosomal protein L39): single-cell sequencing (PMID 23892778)
- Rpl7 (ribosomal protein L7): single-cell sequencing (PMID 23892778)
- Rps27a (ribosomal protein S27A): single-cell sequencing (PMID 23892778)
- S100a11 (S100 calcium binding protein A11): single-cell sequencing (PMID 23892778)
- Sem1 (SEM1, 26S proteasome complex subunit): reported as Shfm1; single-cell sequencing (PMID 23892778)
- Serbp1 (serpine1 mRNA binding protein 1): single-cell sequencing (PMID 23892778)
- Snx6 (sorting nexin 6): single-cell sequencing (PMID 23892778)
- Srsf6 (serine and arginine-rich splicing factor 6): reported as Sfrs6; single-cell sequencing (PMID 23892778)

Cell Ontology: CL:0000360
Papers: Genetic programs in human and mouse early embryos revealed by single-cell RNA sequencing. Nature 2013 (PMID 23892778)
